Organism: Homo sapiens
Source: GenCC gene-disease validity submissions

Genes (1):
- F9 (coagulation factor IX): supportive (x-linked, Orphanet)

Disease: symptomatic form of hemophilia B in female carriers
Identifier: MONDO:0015788
